TG(14:1(9Z)/22:6(4Z,7Z,10Z,13Z,16Z,19Z)/22:4(7Z,10Z,13Z,16Z))
Homo sapiens, Harmonizome dataset HMDB Metabolites of Enzymes

Link: http://www.hmdb.ca/metabolites/HMDB48382
Set type: metabolite
Association: protein-metabolite associations by manual literature curation
Measurement: association by literature curation

Genes (34):
APOE, CPT2, MTTP, PNPLA4, CES1, LPL, CEL, DGAT1, APOA4, LIPA, PNLIP, LIPC, CD36, PNLIPRP1, MGLL, LIPF, MOGAT3, CETP, APOB, MOGAT2, LIPG, APOA1, CPT1A, CPT1B, PNPLA3,
APOC3, SLC27A1, DGAT2, APOA5, LIPE, PLB1, P4HB, MOGAT1, PNLIPRP2
